Organism: Homo sapiens
Source: miEAA, miRTarBase mature

microRNAs (7):
- hsa-miR-197-3p
- hsa-miR-21-5p
- hsa-miR-218-5p
- hsa-miR-22-3p
- hsa-miR-375-3p
- hsa-miR-92a-3p
- hsa-miR-99b-3p

microRNA set: ALMS1
